Organism: Homo sapiens
Source: Harmonizome dataset ENCODE Transcription Factor Targets
Set type: transcription factor
Association: target gene-transcription factor associations by binding of transcription factor near transcription start site of gene
Measurement: transcription factor DNA-binding by ChIP-seq

Genes (2674):
ZNFX1, ANP32B, NCR2, TGIF2-RAB5IF, RRM2B, MIR3687-1, PMCH, CD86, NPEPPS, CBX1, H1-9P, RAPGEF6, TTC41P, PIK3R5, C2orf78, EWSR1, ARL6IP5, HSP90AB1, MBD2, CREB3, UPF1, PARP4, NCF1B, SLC25A30, AMZ2,
LOC283710, FSTL3, GPR15LG, RPS2, SNORA71E, IL2RB, AQR, LSM14A, MIA-RAB4B, TRMT112, PPIAL4F, CTTNBP2NL, MTG1, SEC11A, H2BC13, ANKRD11, SHARPIN, GPBP1, H2BC15, PIGV, LY75, GGA1, KLHL18, CD226, GPHRA,
SNAR-A12, MIR1184-3, ZNF143, ANKRD46, CAPS2, SNAR-A2, SKP1, MBNL1, IVL, CD70, KLHL8, PER1, CCL3L3, PSMD6, LRCH1, GNGT2, PHC3, IFI30, VTRNA1-1, TRIM38, RHOG, YY1AP1, H4C11, TNFRSF14, CALM1,
TYMP, MIRLET7I, VIM, BLOC1S5, HIRA, WASH3P, MIR4645, EIF1, PTMA, LOC100128573, MOB4, FOXD4, RIPK2, ATF4, GBE1, SNHG29, ASTE1, HMSD, CCR9, AGO3, PJA2, SMG1, TSLIG3B, ALCAM, PAPOLG,
TNFSF14, PTEN, TYMS, LOC100505549, SRSF6, HTR2B, TMEM216, CXXC4, VIPR1, CCDC59, AEN, TNFSF4, DCAF8, TSC22D4, HERC2, MYRF-AS1, ANKRD20A5P, SLC2A6, ZC2HC1A, MIR23A, ZNF286B, UBALD2, PARP8, ST7-AS1, HSD17B7,
FHIP1A, RRN3P1, CAB39, SUB1, TNFRSF17, MAP4K1, TRAPPC6B, WDR1, PIGX, NFATC4, UVRAG, LAMC1, SLC35F1, SUZ12, PPIAL4E, FLJ25758, NSMCE3, FAM167A, SEPTIN7P9, RHBDL3, IL40, MIR17HG, RAB4B-EGLN2, HPS5, GHRL,
ZNHIT2, MIR3912, DENND4B, ITGA4, STAP1, LOC100132891, PFN1P2, MELTF-AS1, ZMAT3, LINC01816, LGALS14, LRRC37A3, MKLN1, LOC150776, RNU11, FAM76B, ZBTB4, TSACC, LSR, PIK3R1, LOC652276, MIR3661, WDR12, GBA1, GPR18,
VPS36, MAFG-AS1, AMZ2P1, EGOT, RCC1, POU6F1, NXT1, RBM4, DYRK1B, WASHC3, TBC1D3C, IQGAP2, CFAP418, PDXDC1, SNAR-A1, SDHAP1, PHOSPHO1, LOC100129083, HNRNPA2B1, FBXW9, HAVCR2, SLC1A4, DXO, SFT2D2, POLR2J3,
DDX11L1, YWHAZ, NKTR, SNORD34, GM2A, CD2BP2, LOC100131496, NUDT4B, CFAP20, MACIR, SPAG7, YWHAQ, FGF7P3, NR1D2, KDM2B, JAK3, WDFY4, ANXA7, RTTN, DUX4L6, ALG10, CHD2, PHF11, TSGA10, DOLK,
LOC152225, GUSBP2, PTPN4, HDAC2, CEP19, C1QTNF3-AMACR, SLAMF1, FCRL4, NEK11, CCDC57, H2AB1, TESK2, MIR4505, CSKMT, CD28, SFT2D3, PURB, LRRN4, SNAR-C2, ZFP91, NFE2L1, NAB1, PMAIP1, CCZ1B, NASP,
POLR2A, FAM90A25P, TFCP2, TIPARP, SNHG7, OR4F21, LIN28B, PSMB8, MIR4801, RAD52, DDX3X, GFI1, ANKRD33B, LOC100506804, ELOA3BP, CCSER2, OXSM, MIR548C, TNFRSF10B, EEF1A1, GRAMD2B, LOC63930, ATXN2L, NEMF, IRF4,
SRGN, COX7A2, CFLAR-AS1, LHFPL4, SAMD4A, GLCCI1, MIR17, TRMT1, TBC1D4, LOC645513, PPAN-P2RY11, APOBEC3H, RNF121, WHAMM, H3C10, TRMT44, PPAN, ADAM28, PRRT2, LOC286059, ARID3B, SNAR-A13, FCHSD2, LOC100499194, RNF103-CHMP3,
RABGGTA, MOB3A, NCF4, LOC100289230, PTPN2, MIR200C, METTL21A, STRN4, MSH4, LINC00115, KDM1A, MYNN, NBPF15, NUP205, NAB2, H4C3, MTERF4, CD27, IER3, VPREB3, STAM2, PRDX2, CIITA, SERF1B, PMS2,
CMC1, HERC2P7, DUSP2, RUMY1, NME3, F8A3, PUS1, LGALS9C, SLC38A2, FAM86C2P, POM121L9P, MIR7-3HG, RLN2, BYSL, MFSD2A, CAP1, BMS1P4, USP8, SLC10A2, CAVIN3, MIS18BP1, ZBTB10, CHST11, RPL23AP7, AXL,
SREBF2, KLLN, MIR20A, SEPTIN7P2, SNORD49B, SIPA1, DHTKD1, CYP2R1, SDHAP2, JAG1, PIK3CD-AS1, DCLRE1A, ZNG1E, POM121L8P, STARD4, MIR3180-1, GTF2H2B, NMNAT1, PPP1R9B, IPCEF1, RPL21, PSMG3, TUBA1C, BRI3BP, ARHGAP15,
INSM2, ELK4, GLYCTK, GTF2A1, SDHA, H2BC17, MIR4485, FKBP15, SRSF3, SNORD12C, TOPBP1, LOC100288778, MIR4521, MIR4659A, LOC148413, FTL, CER1, SLC4A1AP, ZNF93, CCT3, LOC613037, CCNL1, NR4A2, RAB5IF, FAM227B,
PKD1P1, TNFSF13B, TARS2, MIR3177, TSPAN33, EFHD2, ZNF561, NBPF11, ADD1, OGA, RNPS1, TBC1D3H, ZNF705G, BOLA2, MAT2A, B2M, PARK7, TIPARP-AS1, SLC35B2, TAGLN2, RPL37, CLINT1, BCAS4, SDR39U1, FGR,
ALKBH5, OR6K3, USP32P2, LINC00339, TESPA1, PNRC2, TMEM131L, TGM6, HSPE1-MOB4, GADD45A, EIF4A2, CPAP, SAMD10, SPIB, HIVEP2, LOC285074, IL23R, SNAPC3, CYREN, DUX4L5, SLC1A1, C16orf54, SCAMP1, PRDM1, CTNNAL1,
ZMYM2, CD164, CEP95, LOC286367, AAK1, PAK1IP1, MLEC, GPHN, AP3S1, CD74, KRT36, SMA4, TTF2, MIR3648-1, MIR4647, FASTKD4, IRF5, DEF8, OR13C2, CCDC88C, NTMT2, SLX1B-SULT1A4, TICAM1, SPDYE8, ERBIN,
REV1, REXO1L1P, NAA16, CLECL1, SCO2, DRAP1, CBX3, MIR3945, PTK2, ITGAL, KIF13A, SNAR-C3, LOC442132, EPC1, PARL, PPP1CA, BCL2, ZNF596, RGS5, LOC100506990, E2F3, HRAS, GPX4, VCF2, SNORA67,
FAM86HP, MFSD12, CACNA2D1, H2AC17, SF3B6, CIPC, SMARCD2, KIF20B, BTRC, POLD4, ABCA7, TMPO, MIR2277, RCOR1, CTDSP1, DCAF5, CCDC102A, ZMYND8, STX18, C6orf52, HLA-E, TMEM259, CHAMP1, PTPN22, UBE2G1,
CCR6, ATXN1L, SH3GL1, NCF2, SNAR-D, METTL2A, LHFPL2, SLC35G6, REC8, CARM1, MAP3K14, H3C11, EVL, TMT1A, CSTPP1, LINC00265, USP4, LOC100630918, FCRLA, MAP3K5, C4orf46, ZNF276, C1orf162, BAZ1A, NQO2,
MINPP1, IPPK, BCL2A1, ZNF443, CFHR4, NFKB1, ZSCAN9, SNHG20, ZNG1F, SNORA48, DUX4L3, LOC100133920, ARPC5L, HGC6.3, ITPK1-AS1, LIN54, GTF2B, PIK3R6, LAPTM5, ACBD5, RB1, MMD, GPX1, CPNE3, MIR1286,
ZNF562, TBC1D3F, PTGR3, NUDT17, H2AC13, AICDA, ABCA12, SERF1A, DUX4L8, PEA15, ZNF296, CHAF1A, LYL1, H2BC26, NHLRC2, MIR3652, DUSP16, CLEC2D, GGTLC1, SLC37A2, PYCARD, PLEKHA1, USP22, UBB, SNORD25,
GOLGA6L6, USP16, RILPL1, NBPF9, MPEG1, TOB1, BLOC1S5-TXNDC5, CD38, ARMH3, HNRNPD, LINC00471, MIR4439, USF1, LOC284648, SEC22C, TTI2, BSND, UGGT1, SIK3, DAP3, ABCD2, APEX1, ASB2, PLD4, KCNQ5,
ARSB, ZNF664-RFLNA, RRN3, PILRA, CCDC74A, OR4F16, PPP2CA, SNORA37, DUSP5, ISOC1, MST1, FOXD4L4, RIN1, MCCC1, TSSC4, MYBPC2, EIF4E2, SNX8, MTRNR2L4, SNHG9, FRG1BP, MYB, EPB41L2, DTWD1, MYLK3,
EXOC2, SKIC8, SAMSN1, H2AC4, ITGAX, AQP7P1, SNORD101, ATP8A1, MIR4530, SGSH, MIR4678, PTPN13, HERPUD1, FARS2, HAX1, H2BC21, IGFLR1, ESR1, SLX1B, RPL18, SPNS1, ANKRD13C, ARL8B, SMPD4, SERBP1,
APOBR, ARIH2OS, CYP4F11, TEKT4P2, LOC100506178, KCTD20, RHOF, HEATR5A, SNHG11, NUCKS1, MIR636, ARMC7, RDX, TXN2, TIMMDC1, LOC100289495, TCF3, EPRS1, IL6ST, MIR4638, ZUP1, H4C9, DENND4A, PADI2, NR3C1,
RRN3P3, HPD, MIR1204, LOC220729, IL15, UBR5, COMMD4, SMARCC1, FLJ37035, COXFA4, TASL, CDK6, CMAHP, SH3TC1, DHRS4, B3GALT4, MAP1S, NACC1, RNF43, PELO, DNAJB14, NIPA2, ZFP36L2, SNORD2, TMEM130,
DNM1P46, CCR8, TSC22D1, TMOD1, NKG7, RNF34, HMGN4, RPL21P28, AP1G1, NCKAP5L, WNT1, JMY, MIR4736, CECR7, RHBDD1, NUDT4, SLC71A3P, LHX2, SNORD26, ATG12, SCAND1, FLJ43681, ARIH2, ZNF33A, TBC1D10C,
UGP2, LOC100132741, TDRD7, TMED7, USP39, H2BC8, HES3, GABPB1, HOXA1, ICAM2, CDC42, CCDC134, JUN, LINC00494, WASH5P, MIR623, IVNS1ABP, POM121C, HEXIM1, EPB41L5, LRSAM1, MIR1184-1, IL10RB, INTS6, CTRB1,
C21orf91, KBTBD2, CCDC144A, RASA4CP, ZFYVE26, SNORD31, TRPV3, ELMO2, VCAM1, GRAP, VPS9D1, UTP3, H3C14, PMFBP1, MT2A, PMS2P1, CEP57, TMEM42, BIRC6, RPAIN, SLC71A1, MRPL44, PSD4, TRIM43, FLJ42627,
RAET1K, FOXJ3, TEFM, LOH12CR2, FBXW11, RNF139, MIR4724, MIR7-2, SP100, ZBTB25, CCT2, ZBTB1, DHRS4-AS1, HPSE2, SLC27A4, PLEKHM1P1, OR2T27, GRIK4, MIR3143, DAPK1, H2BC11, SULT1C4, TSEN54, MTFR2, DDX5,
C2CD5, SNORA10, ATG16L2, YARS1, SNORD4B, SOCS1, H2AC14, H2BC12, TLN2, NOMO1, TLR5, LOC374443, USP18, MGAT2, ARHGAP4, RO60, ESYT1, HSPB1, ZNF34, FXYD2, SNORD28, RNF14, HADHA, NME1-NME2, LOC100288069,
APOC4-APOC2, H2AC16, PNN, SNAR-C5, HOXC5, LRRC3C, BCL3, RPL23AP53, ATP6V0A1, ZNF611, CNPY3, TRA2B, SNAR-C4, ANKRD20A3P, CYBC1, GPR55, LAMTOR5, BMP2K, PKM, CASTOR2, C20orf204, MAN2A2, CLDN12, NFAT5, LMBR1,
TIGD1, MS4A6A, MARCKSL1, DPY30, H3C2, BLVRA, CARD19, FAM174C, IMPDH2, MSTO2P, H2BC4, RFK, H1-4, LYRM4, GUSBP15, CPNE8, COLEC11, MIR548Z, H4C13, CPT1C, C10orf55, BLNK, S1PR3, TYRO3, FCGR2C,
NFKBIZ, SAA2, TPMT, UBE2R2, SNORA17B, SNORA78, GRK3, CTRC, ZNF536, SHQ1, SYTL3, CDK10, EBF1, CYP4V2, CDV3, WHAMMP2, MASTL, IRF9, MIR339, RBMS3, RBAK, P4HA1, EPCIP-AS1, TCP10L3, FOXD4L1,
ZNF717, SERHL2, MIR4674, LOC100507600, MIR1244-1, WARS1, STIM2, NOP2, FAM86B1, DUSP22, SNORA70, ACTR3, FAM27C, SUPT7L, GPN1, JMJD6, NDUFA7, CCL4L2, STRADA, SBDS, PVRIG, TMEM97, FBXO11, CYTOR, NEURL2,
MIR24-2, GATD3, RERE, RNGTT, MAPK6, H2BC20P, C11orf68, PRICKLE4, CARF, MIR4526, FIGNL1, DSTYK, SNHG6, SPDYE6, WWOX, CYB5R2, NBPF10, CCDC127, RAD50, CCDC28B, STAT4, PILRB, OR4F29, CDKAL1, TRPM7,
ZNF83, ANP32E, CCNI, TSPAN31, OSGEP, FAM53C, N4BP3, ADNP, TMBIM1, LIMD1, LOC100130992, PARG, CARD11, FCER2, MYO1G, MTRNR2L8, GCSAM, SDHAF3, FARP2, RINT1, IFI16, MIR4651, CSMD2, ZEB1-AS1, GUSBP4,
LINC02878, LOC284837, BOLA2B, DTX2, SELPLG, TSPAN12, TYMSOS, EMP3, LOC728554, ADD3, ARHGAP30, RRN3P2, KLF10, SNORA64, FGF2, CTNNB1, R3HCC1L, EEA1, ZC3H10, DHRS3, PIAS1, MAP3K8, MMP25, DUSP6, POC5,
BHLHE22, SRSF7, ZCCHC8, ULK4, OXCT2, OR2T35, HERC6, WASHC2C, ZNRF1, ID3, RUMY2, TMEM126A, CLASRP, IL7, SNAR-B2, SLC25A37, HIVEP1, CD58, TLK2, RPS29, ETFDH, LIPN, COPS7B, SERPINB8, MIR4471,
WASHC1, RPS26, LSP1, ANKRD20A2P, MAP3K12, GPR132, MRPL39, APOM, EIF2S3, MTRNR2L6, PSIP1, LRRC56, HSPD1, OR2T2, LNPEP, FRRS1, RNASE6, MIR3180-2, SLC7A5P1, SLC35F2, TOR1AIP1, MEPCE, FAM234A, SPDYE2, APOBEC3F,
IQSEC3, ACTA2, CCDC85A, NIPSNAP1, LOC731424, MIR3675, MIR128-1, RAC1, SERAC1, PRPF40B, TMEM230, HMGB1, WASL, LRRC40, POM121L1P, DEGS1, RASGRP4, H1-10-AS1, PARVG, NHLRC3, ZNF827, NAT10, HIC1, C1orf94, ANKRD20A8P,
MEPE, TENT4B, ING1, SMIM15, MIR30A, GEMIN7, FAM27B, FLI1, RNF213, SHF, NEAT1, ITSN2, CCL15, IDI1, MIR27A, S100A7A, ID2, HLA-DRB5, MRPL40, WDR74, TSPAN4, SLC31A1, CASKIN2, SLC17A9, LOC153684,
REL, KMT2C, ASXL1, ELF1, RPS7, F8A2, TBL1XR1, HOXC6, BABAM2, RABL2B, RABEP1, ACTR1B, H2AC8, STAG3L4, ARID5A, GAPDH, MTHFD2L, CD244, H2BP1, TET2, ITGB2, DENND1C, GIPR, MAFG, LINC02694,
NDUFS7, LOC100630923, NSUN5, SMIM14, LINC03042, SNORA17A, NPIPB3, EIF5, ZNF775, RAB12, MIR21, LOC344967, AQP3, RPL24, DHX29, DUSP10, SLC35E2B, SNRPE, LOC729603, OXTR, PTPN7, CTU2, GPR65, SCRIB, YTHDF2,
ARHGEF1, MIR4767, ELL3, SLFN12L, MYO3B, FAM86C1P, ABCB4, TUBA1B, SHLD2, TRAPPC8, H2AB2, CLIC4, GABPB1-IT1, INPP5D, RPS12, SFRP4, PPP6R1, FAM131A, GLS, IL7R, SNAR-B1, KIF1C, SPATA6L, ACOT9, MDM4,
ITFG2, MED6, CYB561, DENND5A, EHD1, ISG20, TRIM25, ANKRD20A9P, NUB1, LOC441242, SIGLEC10, LOC339807, MCL1, EIF3K, SNORD56B, DOCK10, MST1P2, MANBA, TRIM8, HCG11, KANSL3, SMC5, MAP1LC3B2, DRAM1, TNNI2,
ZNF761, RHBDD3, CANX, ZPBP2, ST3GAL5, TMEM50A, DCP1A, RASA4, CBFB, LINC00426, N4BP2, KLKP1, TOB2, DPY19L3, SS18, ACSM5, INCA1, ASH1L, SLAMF7, MICAL1, H2AC25, CCDC144BP, ARSG, FOXD4L6, CREM,
FGFR2, NR4A3, SUPT16H, CASTOR3P, ZER1, ZNF718, PPIP5K1, NABP1, KIF9, MIR4784, TTC3P1, SNORA12, SLC33A1, IFNGR1, PPP1R16B, CDK14, JUND, C19orf48P, SOX9, GOLGA6D, GTF2IRD2B, NOD2, IRF7, MIR142, CLEC7A,
FKBP5, LILRP2, LOC100506801, KIAA1586, MIR367, MZT2B, H4C12, MYL6, SPPL2A, SMAP2, LOC154761, IDS, POMZP3, PSMC3IP, GOLGA6C, F8A1, IGF2BP3, WDR25, ZNF195, ZCCHC10, FUBP1, MUC17, SRSF11, H4C16, FAM86EP,
MED20, MIR4440, MTREX, SACK1E, AKR1B15, PTTG1, TAF9, H2BC18, CUZD1, COX20, STX7, BATF, MIR302C, IKZF3, CIAO2B, TPP1, MIR4322, SNX4, VDR, UBE2Q2P1, RHEB, DNM1P41, PTPRCAP, UMODL1, LGALS9,
H2AC21, H2AB3, TCTN1, WDR6, SLC6A16, EIF4E, SLFN13, PDCD1, REXO1L2P, HDIP1, LIN28A, UCHL5, SCARF1, S1PR4, LOC728175, ZNF763, GBP4, MGAT5, UCKL1, APOBEC3D, TRAF6, CLN5, MIR3913-1, CYTIP, ACOX3,
RICTOR, CAMK2D, LINC00309, RGL2, MAGEF1, KMT2E, IL12RB1, CLEC17A, SLC75A1, TMEM39A, OBI1, SLC7A11, FSCN1, DOK2, CYP51A1, USPL1, TEDC1, TLN1, MALT1, CTSA, H1-10, POR, NAPSB, GTF2H2, ACY3,
RUFY4, TMEM134, POLR2J, EGFEM1P, PDE12, NAGLU, APOBEC4, SNHG3, MIR4751, LY75-CD302, ARHGAP11B, MCOLN2, RPS3A, CTSC, TSPOAP1, ANKRD36B, PLEC, ITPR2, STX16, NOTCH1, AMT, POMP, PRKAB1, CHMP2A, H2AC15,
CHCHD4, SLC71A2, EPB41L4A-AS1, MIR302A, HSP90B1, MS4A7, DCLRE1C, PIP5K1B, PPP2R5A, INKA2, CDK11A, USP47, MIR548I1, CPPED1, ZFP91-CNTF, NAIP, NADK, LINC00235, ZDHHC4, PPP1R8, FKBP2, NRAS, TCEA2, NEUROG2, EEF2K,
POM121, C19orf25, PAXIP1, FBXO22, SPG21, NAPSA, DDHD1, YES1, FASTK, TMSB4X, SLC60A2, LOC100133091, SCAF1, SRFBP1, LYST, MIR4278, LYN, RPL12, SCIMP, RNF170, RAB38, KRTAP21-3, NCBP2, OGFRL1, KSR1,
MX2, UBC, DRG2, CCR5, EPN1, ATP5MC2, MIR4285, MIR4708, CCNL2, MDM2, ZNF70, NOLC1, NFE2L2, ATL2, WASHC2A, LINC00114, TFDP1, RIMBP3C, NETO2, PPIAL4D, ZNF267, SYT12, RPS17, HSBP1L1, HEPH,
SBDSP1, MIR663B, RPA3, TLR1, HES4, DDX12P, HNRNPF, ATP1A1-AS1, CASP8, NCRUPAR, TMEM41B, POLR2L, SNHG15, FCGR2B, DPP9, SCML1, ITGB8, PGAM5, ACTB, HACL1, ZNF768, METTL23, METTL25, SNORA61, UBE2S,
EVC, C11orf24, PPFIBP2, ITGB1, MEOX1, LRRTM3, RFC2, MIR4516, RPPH1, MLX, CKAP2, SPATC1, MIR1260B, ARL2-SNX15, ADGRD1, RCOR3, NSUN5P2, PLXNB2, GIMAP8, RPS6, H3C15, AGBL5, GUSBP1, TUBB6, CD22,
CCL4, RAB4B, RBPJ, TCIRG1, TYW1B, RGS14, CDK13, POLR2J4, LIPT1, RGPD8, HEXA-AS1, MIR135B, ADAM8, KLF6, GCNT1, CYCS, MATR3, ARHGEF19, SMC3, ZNF800, ERP29, BIRC2, NCF1C, CD79A, AKIRIN2,
TRA2A, NIBAN3, RNASET2, MRPL45, MTMR14, ZNF410, GLUD1, TRAF1, MZT2A, KAT6A, WASH7P, PAM, MGP, MIR4469, MIR23AHG, IFITM2, SNORD111B, LINC00240, ANKRD13C-DT, LOC100133315, PTDSS2, STAT3, DDX11L2, ADAT2, LAMB4,
REPIN1, ALG10B, USP11, PMS2P5, RTF2, CLUHP3, GMFG, EARS2, BORCS5, CLDND1, MAK, SMAD3, MTRNR2L2, FAM110A, NUP88, SEMA6A, MYL12A, HMGA1, ETV6, RHEBL1, SPOCK3, SNORA44, TCAF2, STK38L, EBI3,
CD68, IL2RG, HERC2P2, LGALS9B, ITGB7, ZNF165, RAP2B, WNK1, H3C8, PSMD9, GMEB2, SNX9, TSHZ2, IER5, MSRA, PMVK, RABL2A, SLU7, GOLGA6A, CREBL2, GALM, CFP, CDC42EP3, LOC100240735, LIMD2,
MIR18A, HOOK3, GPR19, UBQLN1, PA2G4P4, C8orf33, UPP1, FABP5P3, LINC00273, CTNNA1, HERC2P9, LOC642361, SNORA9, EPHB2, TNPO1, LOC440434, CR2, H2AC18, BMS1P1, GADD45GIP1, SAA1, SNORD105B, WRAP53, MKNK2, BTG1,
CORO1C, WASH2P, MIR146A, SLC25A13, ADAT3, SASS6, CCT8, NCOA7, TYW3, RIMBP3B, MYCBP2, TBPL1, RILPL2, MIR3193, AURKAIP1, IFT38, LINC01465, CBLL1, IL21R, LOC202181, LINC00261, DMXL2, LOC100134868, TCF7L1, CD79B,
PRDX1, CHRAC1, NCF1, RHEX, GTF2H2C, KDM5C, RABGGTB, ILF2, ARAP2, TMBIM4, SFI1, MAP1LC3B, ZNF687, TBC1D3B, RIOK3, PXT1, FAM184A, TRAPPC14, SPTY2D1, SAMD1, MEF2A, DDX20, ICE1, DSCR9, ZNF438,
P2RY11, ZNF124, COA1, SERF2, UNC50, DCAF10, RNU12, SAA2-SAA4, SNORA50C, CENPT, CLDN4, WDR41, CD5, NRON, CD69, PMS2P4, CDH8, RBSN, SNORA57, LINC02909, DUX4, NDUFB10, ZC3H15, RNF168, SLC35E2A,
GSK3B, CCDC92, SH2D3C, TVP23B, COX10, SPTLC3, TAPBPL, NAXD, CDK11B, MIR3529, H2BC5, CLPX, CTSZ, NOL7, MAST3, SLC26A11, GAPVD1, OPA3, MFSD11, POLG2, LOC100132356, CCNG1, STAG3L2, MIR365A, PEAK3,
CCDC69, NUP93, RAPH1, DIAPH1, POFUT4, MIR4522, LAMP3, RNF149, SNORD89, SRSF5, POLR2J2, PDXDC2P-NPIPB14P, AMD1, MINK1, VPS33A, EEF2KMT, RHOH, IFNAR2, PIK3CA, CCDC88A, BHLHE40, RASA1, BCAT1, PYCR3, ZNF107,
ALOXE3, ZFP36L1, MIR1538, RIC1, UQCC6, SGPP2, TOR4A, TXLNB, IRF2BP2, PYGO2, PALD1, SEC14L1, LRRC8A, H1-2, RRP7A, LRRC43, GYS1, JOSD1, B3GAT3, RTN4, PEX3, LGALS17A, CCDC146, AKAP10, CDK17,
RBM38, TMEM255A, GGTLC2, GRAP2, FAM223A, CLTC, MIR3187, SSBP1, LIMS3-LOC440895, ANKLE2, FAM86DP, WHAMMP3, S1PR2, NOMO3, MARCHF6, WAC, ZCWPW1, WDR89, MORC3, EME2, C12orf42, GALC, KLF13, FAM223B, MS4A1,
H2AC12, H1-3, SUCLG2, TRIB1, CEP63, SFT2D1, SNORD54, APOBEC3B, ROR1, PCSK7, LRRK2, ART3, SCAMP4, LCK, SLX1A-SULT1A3, CES1, HERC1, OR4F3, TSG101, ZNF3, SH2B3, AIM2, VPS28, KATNA1, TPTE2P6,
H2BC10, ANKRD36, PLPP2, RFX3, TIMM23, FOXD4L3, OTUD4, WASF2, ANKRD20A4P, MIR302B, MYH9, LRRFIP2, HSH2D, TBC1D3P1-DHX40P1, BACC1, DENND3, ZNF468, COPS4, MAML2, CYP4F30P, KLHL6, MIR155HG, MIR564, CYP20A1, H2AC6,
LOC100289511, RPL10A, ERV3-1, CD200R1, CEP120, MRPL3, NUP188, KDM3A, LOC100093631, CCNDBP1, ME1, ANKRD20A1, TNFRSF11A, FAM86B2, ZNF217, HESX1, OR5B21, TMEM43, FUS, SCARNA16, RBKS, TGIF2, CPO, APOBEC3G, EMILIN2,
TOR1B, LOC654342, CD40, CRYZ, TMEM243, FFAR2, TRMT61A, USP9X, SETD5, GPHRB, HPS3, CHKA, RNF166, BLK, ANKRD26, MSTO1, GSTA4, GPR171, MIR4437, LOC100190986, H4C6, MIR532, LOC100129046, TMEM167B, MIR141,
STX11, GTF2IP1, MIR302D, KLF16, PARP15, ZNF441, CCDC74B, FCMR, IL32, OR2T1, RUNX1, FNTA, LAT2, SEC23B, ZNF436, JDP2, P2RY8, ZNF138, MIR4513, MIR1184-2, CT45A3, MRPS34, PRR7, PPM1M, SPATC1L,
ELMO1, MSH6, ZNF581, RFTN1, EPSTI1, PAXBP1, EHBP1L1, MIR3180-4, ZFP3, CSTF2T, EIF5B, MIR3667HG, SNORD27, RPL39L, MIR1324, SLC16A6, MTF2, ZNF799, FAM111B, ZNF543, PARP2, EIF2D, IGDCC4, RBL1, JUNB,
RRAS, RGS1, MTRNR2L10, ICE2, TPTE2P1, DGKA, LILRB1, PRR21, SCNN1A, PROSER1, RGPD5, TAF7, VPS37B, SMG9, CYP1B1, TXNDC9, SSBP2, REST, ZNG1C, TMEM277P, CCL22, SMAD5, RBAK-RBAKDN, NINJ1, CASP6,
NUP54, PYM1, AQP7P3, LYPLAL1, ATF3, AP1S3, MIR19A, C1orf54, DPH1, ADARB1, HSPA4L, ARHGEF35, DDR2, SSH2, PAK1, TLCD1, SELENOP, SNORD22, GRAMD1C, TIMM13, DRC8, FAM86FP, H4C8, PRKRIP1, ZNF692,
YME1L1, PTP4A2, SRGAP2B, ITGA1, ZFAS1, LOC643339, GSTP1, RNF11, MIR3660, PGM5P2, KIF3B, TTC3, TFF1, ADARB2, PLEKHG2, PLAU, JMJD1C, CD72, CFLAR, HMGCL, NGLY1, TIAL1, H4C15, C6orf120, G0S2,
UPF2, ELOA3P, ABCA5, CYTH1, MIR4325, PROB1, UPK3BL1, RFX5, NOXA1, PHF24, LOC149950, CD101, CEACAM3, DUX4L7, NSUN5P1, VPS35L, CCDC144CP, NBN, MIR4659B, APOC4, SNHG4, SCARNA2, SIGLEC14, BMS1, MIR3913-2,
PDCD6, MIR1973, CCDC71L, WDR27, ZSWIM4, ZNF554, ELAPOR1, PARP1, CCDC106, GPR88, CTTN, CDK19, HOXC4, SNORA13, FBXL17, GOLGA6L1, KDM1B, NOTCH2NLA, ST6GALNAC4, IDO2, STAT1, TIRAP, MIR3662, GOLGA6L10, PIK3R3,
NEK8, IL4, YJU2, TMEM37, HNRNPUL1, ZNF23, SIRT3, ANKRD13D, D2HGDH, PPIAL4G, STX16-NPEPL1, MTRNR2L1, TNIK, RPL36AL, PIPOX, SNORA80B, N4BP1, MBD3L3, LMF2, COA5, ICAM1, RAB3GAP1, MIR3180-5, TNFRSF13B, FAS,
CD37, MTIF2, LCP1, GPS2, SKIL, FAS-AS1, RNU4ATAC, LOC286359, MYOF, DPH7, DDX10, CCDC121, SNHG1, ZC3H12D, HIP1, MIR1914, SLX1A, CXCR4, SIT1, CCNB1IP1, MCUB, TMA16, PPIA, TFAM, HADHB,
ARID1A, PPP4R3A, GUSB, KRTAP4-2, TYROBP, CCL3L1, ZNF644, RUNX3, LOXL3, DUX4L4, MIR663A, KIAA0232, SLC47A1, NFKBID, RAB11A, LPAR5, GUSBP9, CCR1, POLR3E, RGPD6, ISX, CACYBP, ZNG1A, TBL1X, HOTAIRM1,
THOC1, H3C13, PHIP, LOC100131289, MAPK1, IRAG2, DDX18, RBBP5, LAPTM4A, SLC41A3, FAM66B, SLC25A45, RANBP2, CCZ1, H2BC6, CDH17, E2F7, TRIP10, SERINC5, EIF4A1, SNORA16A, GTF2H5, RASSF2, DPP3, ZC3H12C,
TXNL4A, CUEDC1, DOC2GP, ANP32A, FLJ36000, BCRP3, SAT1, RP9P, EIF3G, KBTBD7, C6orf62, CHRNA1, MIR766, PVT1, REXO4, SDSL, PLA1A, NME1, MIR933, TRIM41, SEMA7A, EMX1, SMIM20, LOC642846, PSMD13,
SELENOH, ERN1, ATAD2B, HERC2P3, STAG3L3, GTF2H1, ARHGAP11A, LMO2, ASTL, CBX6, MIR647, ARF6, LOC100272216, ZNF451, MMAA, G3BP1, NEIL2, COMMD10, SNORD104, ARHGAP17, SNN, SLC7A5, SUGCT, MIR3613, MIR3975,
OR13C5, LRP12, MIR567, TRIM13, UGT2A3, BPTF, NUF2, NCAPH2, S1PR1, MIR3188, THAP9, NOP14-AS1, TMEM179B, MIR130A, NCOR2, UBE2E1, CD55, RPS28, SNORD35A, SRSF2, SNTB2, AKIRIN1, H3-3B, ACTG1, CCR7,
LOC91450, SPDYE2B, RGS9, UBE2Q2P2, CDC123, CD209, KAZN, LOC606724, CES2, CXCR3, METTL2B, MIR155, ANGPTL6, TRIM7, CD83, ARHGEF12, FAM151A, UNC5C, SIRT1, SLC9A3-OT1, LOC100128682, MIR205, HECTD1, NOTCH2, HCST,
RAD17, IFIH1, LPXN, SCAF4, SPHK2, ZNF44, IRF2, EDRF1, POLG, EEF2, UHRF2, TFRC, PHLDA1, ORMDL3, FRG1, ERCC6, PFN1, PEX39, LOC100289561, STAT2, SNORA71D, NIBAN1, TPD52L2, SLC9A8, SP140,
LMNB1, NUDT5, IDE, IFNAR1, BIRC3, SMN1, SNAR-C1, CASP7, CIMAP1B, ZBTB32, AP4E1, CD300A, VEZF1, MED23, PLEKHG1, IL22RA2, SCAF11, GNB2, APOC2, SMN2, RELT, H2AC19, HEBP2, PRND, RFFL,
STAG3L1, SLC25A15, GOLM2, VTRNA1-2, FAF1, ERLIN2, ATP2C1, MSC, HSD17B7P2, HNF1B, LOC400958, GUSBP3, GDF3, RABEP2, ZBP1, LINC00029, MALAT1, SLC50A1, SCAMP3, TMEM131, CT45A5, BEND6, SMAD5-AS1, TLNRD1, SLC2A5,
LOC100132352, VPS33B, EIF4ENIF1, SIGLEC5, UBE2A, PRKCE, SPN, NID1, CD274, USP3, CA13, CD5L, PIGP, GRAPL, DMRT1, MPLKIP, RIMBP3, MYO16, CARHSP1, FGF7P6, FBXO4, TBC1D3, MEMO1, LOC389906, LRFN4,
EIF3CL, ZNF286A, MTRNR2L3, PLGRKT, H2AX, MUC13, NOMO2, RILP, SYNCRIP, ZFP69B, TLDC2, GNG5, PUDP, PRPF6, SYNGAP1, THG1L, BANK1, TRMT13, AQP7, FAH, AKAP13, RPS15, CALM2, WSB1, PACC1,
UBL7, TACSTD2, CREB1, TTLL12, SNHG12, MIR759, TOR3A, PKD1, OTOAP1, NFKBIA, MIR1245A, ADGRG5, TMEM156, TREX1, BAX, RLN1, ZNF765, ARL5B, SPATA4, VASP, ITPR1, CDC50A, C12orf57, INO80C, LOC100507346,
MIR3180-3, TBC1D1, RABGEF1, FAM90A1, SYPL1, ATF2, FTH1, NUFIP1, PSMB3, PBX2, CCL4L1, PCBD2, MARCKS, ZNF705A, ZNRD2, F2RL3, MIR4710, KIF27, ZC3H6, ELK3, RPL41, LOC100505912, HILPDA, UBA6, LOC338963,
RMND5A, SNX16, LOC644656, RUMY4, ZEB1, TIMM17A, PGM5, GADD45B, RAD23B, ZHX2, NUTF2, SLC3A2, PTPRC, WDR49, DYNLT2B, LILRB4, AGPAT2, ARHGEF5, FAM182B, USE1, LZIC, MAN1A1, PIM3, DNAJB2, ABI3,
KYAT1, CLCN3, USP38, EIF2B5, H2AC11, MAN2C1, MGC72080, ARB2BP, CCDC86, FAM3C, RPL5, HEXA, SNORD49A, PKN3, TNFAIP3, RNF123, THOC3, DNAJB4, H4C14, ARID2, HTR5A, EBAG9, SPDYE3, TP53, ZNF664,
UBFD1, ARL2, CYP1A1, FRK, NFKB2, CRLF2, SLC9A9, CLN3, SRRD, TTC28, TMEM116, POLI, MIR4265, IL27, GPALPP1, TIGAR, SRP68, VAMP4, SSR4P1, RNASE4, MRPL34, TMEM109, MIR1207, H2BC14, GOLGA6B,
NUCB2, NPAS4, ATP6V1H, ATF7IP, CCR10, SEC24D, PDCD1LG2, DDX11, ANG, H1-5, FAHD2B, POLDIP3, MIR1245B, DDIT3, CDKN1B, TMEM53, GPRC5C, FBXO31, DNASE1L3, DDX11L9, FKRP, IZUMO4, RPL10, DPY19L4, FBXO5,
CCDC93, HPS4, SNAPC5, AMMECR1L, ZNF770, DUX4L2, WNT2B, TLR6, TYW1, CUTA, FSD2, OCIAD1, USP44, TLE4, MIR4706, CFAP298, H4C2, HMGCS1, XKR7, LAMP1, NBPF7P, LOC728613, LOC642236, CGAS, HSPE1,
NUP210, EIF3C, DDX11L10, MIR4493, VPS37C, AIMP2, EXD3, LONP2, SCFD1, GTF2H2C_2, LY9, IFNA13, ZNF622, H2AC20, SPOP, ACKR3, NPM1, TUT1, EED, TJP2, ZNG1B, BTD, CBFA2T3, LOC439994, NBPF3,
AFF3, PRDX5, SFRP2, KPNA5, LY86, MROH1, MZB1, MACROH2A1, GOLGA8B, MIR4461, TFAP4, AMDHD2, ASPHD2, ZNF595, TMED7-TICAM2, S100PBP, ASAP1, LINC00515, FRS3, RPS20, SCRT2, CCL3, ANAPC13, MIR188, ZBTB21,
TICAM2, GTF2IRD2, MIR4462, DDX59, MAF1, WTAP, SLC39A13, RAD23A, SNORD57, PMS2P2, SNORD105, AKAP8, SZRD1, LOC90784, B3GNT7, MIR7-3, ZNF700, SLC7A5P2, NAMPT, FAM95B1, LRRC34, MSL2, RUVBL2, ACBD6

Gene set: BCL11A
B-cell CLL/lymphoma 11A (zinc finger protein). This gene encodes a C2H2 type zinc-finger protein by its similarity to the mouse Bcl11a/Evi9 protein. The corresponding mouse gene is a common site of retroviral integration in myeloid leukemia, and may function as a leukemia disease gene, in part, through its interaction with BCL6. During hematopoietic cell differentiation, this gene is down-regulated. It is possibly involved in lymphoma pathogenesis since translocations associated with B-cell malignancies also deregulates its expression. Multiple transcript variants encoding several different isoforms have been found for this gene. [provided by RefSeq, Jul 2008] (NCBI Entrez Gene Database, 53335)
Link: http://www.ncbi.nlm.nih.gov/gene/53335
